Organism: Canis lupus familiaris
Source: Gene Ontology annotations
Aspect: biological process
Evidence codes: IEA electronic annotation

Genes annotated directly (3):
- F2RL1 (F2R like trypsin receptor 1): involved in, IEA
- MFHAS1 (multifunctional ROCO family signaling regulator 1): involved in, IEA
- TLR1 (toll like receptor 1): involved in, IEA

GO term: positive regulation of toll-like receptor 2 signaling pathway
Any process that activates or increases the frequency, rate, or extent of toll-like receptor 2 signaling pathway.
Identifier: GO:0034137
Synonyms: positive regulation of TLR2 signaling pathway; positive regulation of toll-like receptor 2 signalling pathway
Parent terms: is a regulation of toll-like receptor 2 signaling pathway; is a positive regulation of pattern recognition receptor signaling pathway
Regulates: positively regulates toll-like receptor 2 signaling pathway
